# HLA-E specific inhibitory MHC class Ib receptor activity

Organism: Bos taurus
Source: Gene Ontology annotations
Aspect: molecular function
Evidence codes: IBA biological aspect of ancestor

Combining with a MHC class Ib molecule of the HLA-A subclass to mediate signaling that inhibits activation of a lymphocyte.

Genes annotated directly (1):
- KLRD1 (killer cell lectin-like receptor subfamily D, member 1): enables, IBA

Identifier: GO:0062082
Parent terms: is a inhibitory MHC class Ib receptor activity
